# PMC2770326__F6

Organism: Homo sapiens
Source: Harmonizome dataset PFOCR Pathway Figure Associations 2024
Set type: pathway
Association: protein-pathway associations extracted from figures in published literature
Measurement: association by literature curation

Selective pathway utilization of analogs is ensured by the nonpermissivity of enzymes at critical junctures (Pathway Figure Optical Character Recognition, )

Genes (7):
FPGT, GNE, DPAGT1, GALE, GALK2, RENBP, UAP1

Study: PMC2770326
Link: https://pfocr.wikipathways.org/figures/PMC2770326__F6.html
